# omphalocele

Organism: Rattus norvegicus
Source: Rat Genome Database disease ontology annotations
Evidence codes: ISO sequence orthology; ISS sequence or structural similarity

A physical disorder characterized by a defect in the development of the abdominal wall muscles, resulting in the intestines, liver and other organs to remain outside of the abdomen in a sac.

Genes annotated directly (3):
- Dnmt1 (DNA methyltransferase 1): ISO from ClinVar PMID:25741868
- Dync1h1 (dynein cytoplasmic 1 heavy chain 1): ISO from ClinVar PMID:25741868
- Lrp1 (LDL receptor related protein 1): ISS from MouseDO

Identifier: DOID:0060327
Synonyms: exomphalos; omphalocoele
Parent terms: is a physical disorder; is a Anatomical Pathological Conditions
